# berberine

Organism: Homo sapiens
Source: DSigDB
Evidence: text mining of abstracts

Genes named with it (75):
- PTK2B (protein tyrosine kinase 2 beta): PMID 21624228, 22943182, 20462044, 23537779, 20036710
- PCNA (proliferating cell nuclear antigen): PMID 21699261, 24984966, 24286347, 24279644, 22850597, 21533767
- ICAM1 (intercellular adhesion molecule 1): PMID 23241897, 22220931, 24676878, 24676878, 20447389, 20674665
- GLI2 (GLI family zinc finger 2): PMID 23058024, 19576641, 24905527, 21061468, 20393601
- IRF6 (interferon regulatory factor 6): PMID 21592990, 20652055, 23482469, 20926983, 24602493, 21963898
- SLC25A20 (solute carrier family 25 member 20): PMID 23518073, 23099256, 22052603, 22052603, 23421648, 20512929
- ISYNA1 (inositol-3-phosphate synthase 1): PMID 20517657, 22081376, 24228602, 21095217, 20674665, 24146542
- PAK3 (p21 (RAC1) activated kinase 3): PMID 24984966, 24000115, 24508662, 21676922, 21468543
- INS (insulin): PMID 20658575, 21696141, 24613165, 21647250, 23808999, 23843872
- SHBG (sex hormone binding globulin): PMID 20637981, 24584406, 23789395, 22019891, 22019891, 22739410
- CYCS (cytochrome c, somatic): PMID 23360542, 23518073, 23518403, 23123224, 20656010, 23732865
- ELF3 (E74 like ETS transcription factor 3): PMID 20517657, 22081376, 21130829, 24173769, 24614362, 22617025
- INSR (insulin receptor): PMID 21569619, 21110076, 22469516, 21839075, 20515652, 20674666
- BCL2 (BCL2 apoptosis regulator): PMID 24586539, 23360542, 22982719, 23518403, 23123224, 20656010
- EGFR (epidermal growth factor receptor): PMID 23457600, 21624228, 22552199, 24184483, 24279644, 22119079
- TAOK1 (TAO kinase 1): PMID 20447389, 24173769, 24508662, 23605560, 23671580, 24504372
- DIANPH: PMID 23266672, 20447389, 20674665, 23085271, 22368864, 23477149
- PLAU (plasminogen activator, urokinase): PMID 22155099, 22155099, 21641970, 21106616, 24286329, 24286329
- MAPK3 (mitogen-activated protein kinase 3): PMID 21953764, 21747769, 22152059, 21483684, 22427564, 23762131
- GPX1 (glutathione peroxidase 1): PMID 24007270, 20932871, 22775417, 24744190, 20828602, 24751971
- MPO (myeloperoxidase): PMID 22397836, 22173918, 22564173, 21963898, 23605560, 20828550
- ST3GAL4 (ST3 beta-galactoside alpha-2,3-sialyltransferase 4): PMID 21657085, 20423001, 22922125, 22363882, 23734996, 24488262
- IRS4 (insulin receptor substrate 4): PMID 23211304, 20383171, 21839075, 20036710, 22615079
- HLP (hyperkeratosis lenticularis perstans): PMID 24105360, 21569619, 23924821, 21678521, 22342832, 21524698
- SLC7A1 (solute carrier family 7 member 1): PMID 21823461, 25027521, 20423001, 19874881, 20828602, 24751971
- OCLN (occludin): PMID 24228602, 24584406, 20149867, 20149867, 22903217
- CBL (Cbl proto-oncogene): PMID 23418674, 23418674, 21557367, 21893041, 22155099, 21458442
- IL10 (interleukin 10): PMID 20637981, 22564173, 21155568, 21483684, 21296144, 20828550
- TNF (tumor necrosis factor): PMID 21867779, 23335996, 21624228, 20637981, 20161729, 22173918
- ROS1 (ROS proto-oncogene 1, receptor tyrosine kinase): PMID 24586539, 22574158, 23974852, 22469516, 23247593, 20211233
- NFKB2 (nuclear factor kappa B subunit 2): PMID 22950834, 24146542, 22943182, 23523906, 24025684
- MMP1 (matrix metallopeptidase 1): PMID 22068503, 22068503, 22381172, 21108488, 21108488
- CYP2C8 (cytochrome P450 family 2 subfamily C member 8): PMID 21569619, 21569619, 21755496, 21755496, 21920422, 21678521
- GCG (glucagon): PMID 23211304, 19945441, 23339028, 23339028, 23757509, 23757509
- SOD1 (superoxide dismutase 1): PMID 21823461, 24586539, 20423001, 24412384, 23555784
- CASP9 (caspase 9): PMID 24586539, 22982719, 23518403, 21545798, 23784371, 23732865
- BBS9 (Bardet-Biedl syndrome 9): PMID 24250523, 24723373, 24311852, 24295909, 21174768, 24494560
- MMP9 (matrix metallopeptidase 9): PMID 22068503, 22381172, 22140092, 22220931, 21738655, 21738655
- DDR2 (discoidin domain receptor tyrosine kinase 2): PMID 24027594, 22119079, 20515652, 23421648, 20969954
- RNASEH2A (ribonuclease H2 subunit A): PMID 20652055, 21356280, 21356280, 23085271, 23085271, 22950834
- MIR21 (microRNA 21): PMID 23824073, 23247593, 23247593, 25000828, 24098708
- ACHE (acetylcholinesterase (Yt blood group)): PMID 20880702, 21397508, 22019228, 20471843, 21922905, 20056426
- ALB (albumin): PMID 24593257, 23312473, 24147111, 24158514, 23972976, 24744190
- LDHA (lactate dehydrogenase A): PMID 22117972, 23944062, 22574158, 20349723, 23682426, 22382522
- ABCA1 (ATP binding cassette subfamily A member 1): PMID 21922249, 24905527, 21061468, 21061468, 22943182, 24560603
- FTH1 (ferritin heavy chain 1): PMID 20567026, 24755036, 22311412, 24321576, 20623344, 20564506
- FN1 (fibronectin 1): PMID 20447389, 20674665, 23085271, 23896433, 24335179, 22937115
- EPHB2 (EPH receptor B2): PMID 20161729, 21738655, 24905527, 24184483, 24560603, 22120676
- CASP3 (caspase 3): PMID 24641420, 22982719, 21922249, 23518073, 23518403, 24991192
- PAPSS1 (3'-phosphoadenosine 5'-phosphosulfate synthase 1): PMID 23085271, 23085271, 22937115, 22937115, 20646989
- HEBP1 (heme binding protein 1): PMID 22100227, 22469516, 23333393, 23523906, 23329300, 23875776
- DHFR (dihydrofolate reductase): PMID 21536037, 24317056, 21915347, 22730200, 20663675, 23903781
- SETD2 (SET domain containing 2, histone lysine methyltransferase): PMID 24025355, 24325635, 22982719, 24886405, 24614362, 23671580
- ACKR5 (atypical chemokine receptor 5): PMID 23302384, 23302384, 20652055, 20652055, 20849653, 22220931
- VCAM1 (vascular cell adhesion molecule 1): PMID 23241897, 23058024, 23058024, 22220931, 22220931, 19736220
- PNPLA3 (patatin like domain 3, 1-acylglycerol-3-phosphate O-acyltransferase): PMID 21536037, 22474499, 20564506, 22730200, 20822024, 22880019
- AATF (apoptosis antagonizing transcription factor): PMID 21397508, 22019228, 20471843, 23932451, 22262957, 21858757
- TP53 (tumor protein p53): PMID 25045712, 20455200, 20935220, 23295648, 23213296, 24335171
- PPARG (peroxisome proliferator activated receptor gamma): PMID 21175812, 24025355, 22155099, 21641970, 19861153, 25039167
- CBX8 (chromobox 8): PMID 19945441, 24184483, 24184483, 24278513, 21468543
- CYGB (cytoglobin): PMID 24417090, 21094631, 21755496, 22342832, 24528081, 21425377
- AURKB (aurora kinase B): PMID 22945441, 23843872, 22311412, 23740395, 20423742, 23762131
- NSG1 (neuronal vesicle trafficking associated 1): PMID 22850597, 21533767, 24766860, 22617025, 21676922
- PCSK9 (proprotein convertase subtilisin/kexin type 9): PMID 24755036, 20623344, 22998978, 23087140, 23087140
- POLD4 (DNA polymerase delta 4, accessory subunit): PMID 22422627, 22155099, 21641970, 19576641, 24905527, 20953398
- IL6 (interleukin 6): PMID 20008797, 20622114, 24380387, 22220931, 24676878, 20161729
- APRT (adenine phosphoribosyltransferase): PMID 21647250, 23179953, 20663675, 23732865, 21325438, 21545824
- MMP2 (matrix metallopeptidase 2): PMID 22950834, 24286329, 20976070, 20976070, 23867651
- DECR1 (2,4-dienoyl-CoA reductase 1): PMID 22375379, 22465347, 22555370, 20393601, 24385682
- HMOX1 (heme oxygenase 1): PMID 22100227, 22469516, 23333393, 24278513, 23329300, 23329300
- CDT1 (chromatin licensing and DNA replication factor 1): PMID 23133498, 23664937, 20935220, 23295648, 21637946, 22114028
- PAX3 (paired box 3): PMID 22381105, 20691179, 21533767, 24176840, 23421648, 21676922
- STAT3 (signal transducer and activator of transcription 3): PMID 24380387, 24380387, 22673230, 25000828, 25000828
- ATP8A2 (ATPase phospholipid transporting 8A2): PMID 23872355, 23179953, 20663675, 23114782, 24041461, 21325438
- TLR4 (toll like receptor 4): PMID 20932871, 20932871, 20926983, 24602493, 21963898, 21963898
